Organism: Sus scrofa
Source: Gene Ontology annotations
Aspect: cellular component
Evidence codes: IBA biological aspect of ancestor; IEA electronic annotation

Genes annotated directly (1):
- MYO18B: part of, IBA; IEA

GO term: unconventional myosin complex
A portmanteau term for myosins other than myosin II.
Identifier: GO:0016461
Parent terms: is a myosin complex
